GO term: response to insulin
Species: Drosophila melanogaster
Database: Gene Ontology annotations
Description: Any process that results in a change in state or activity of a cell or an organism (in terms of movement, secretion, enzyme production, gene expression, etc.) as a result of an insulin stimulus. Insulin is a polypeptide hormone produced by the islets of Langerhans of the pancreas in mammals, and by the homologous organs of other organisms.
Identifier: GO:0032868
Synonyms: response to insulin stimulus
Parent terms: is a response to peptide hormone
Child terms with annotated genes: cellular response to insulin stimulus (40)
Aspect: biological process
Evidence codes: IGI genetic interaction

Genes annotated directly (1):
- sl (small wing): involved in, IGI with InR PMID:22132213

Further genes annotated to more specific terms (40):
- Akt (Akt kinase)
- chico (chico)
- cnk (connector enhancer of ksr)
- drk (downstream of receptor kinase)
- Dsor1 (Downstream of raf1)
- fkh (fork head)
- foxo (forkhead box, sub-group O)
- Glyp (Glycogen phosphorylase)
- HDAC4 (Histone deacetylase 4)
- Hnf4 (Hepatocyte nuclear factor 4)
- Ilp1 (Insulin-like peptide 1)
- Ilp2 (Insulin-like peptide 2)
- Ilp3 (Insulin-like peptide 3)
- Ilp4 (Insulin-like peptide 4)
- Ilp5 (Insulin-like peptide 5)
- Ilp6 (Insulin-like peptide 6)
- Ilp7 (Insulin-like peptide 7)
- Ilp8 (Insulin-like peptide 8)
- InR (Insulin-like receptor)
- Lnk (Lnk)
- Lpin (Lipin)
- mTor (mechanistic Target of rapamycin)
- Myc (Myc)
- nclb (no child left behind)
- Pdk1 (Phosphoinositide-dependent kinase 1)
- Pi3K21B (Pi3K21B)
- Pi3K92E (Phosphatidylinositol 3-kinase 92E)
- raptor (raptor)
- Rheb (Ras homolog enriched in brain)
- rictor (rapamycin-insensitive companion of Tor)
- rl (rolled)
- S6k (Ribosomal protein S6 kinase)
- Sik2 (Salt-inducible kinase 2)
- Sik3 (Salt-inducible kinase 3)
- sima (similar)
- Sin1 (SAPK-interacting protein 1)
- Sirt1 (Sirtuin 1)
- srl (spargel)
- tgo (tango)
- Thor (thor)
